Disease: mitral valve stenosis
Species: Danio rerio
Database: Alliance of Genome Resources disease annotations
Description: A mitral valve disease that is characterized by the narrowing of the orifice of the mitral valve of the heart.
Identifier: DOID:1754
Synonyms: mitral stenoses; mitral stenosis; mitral valve stenoses
Parent terms: is a mitral valve disease
Evidence codes: IEA electronic annotation

Associated genes (1):
- il10 (interleukin 10): marker via orthology, IEA based on IL10 (Hsa)
